DAUNORUBICIN HYDROCHLORIDE
Homo sapiens, DGIdb

Targets (33):
- WRN (WRN RecQ like helicase): DTC
- THRB (thyroid hormone receptor beta): DTC
- EHMT2 (euchromatic histone lysine methyltransferase 2): DTC
- BAZ2B (bromodomain adjacent to zinc finger domain 2B): DTC
- AR (androgen receptor): DTC
- TP53 (tumor protein p53): DTC
- POLB (DNA polymerase beta): DTC
- ERG (ETS transcription factor ERG): DTC
- PAX8 (paired box 8): DTC
- FEN1 (flap structure-specific endonuclease 1): DTC
- BLM (BLM RecQ like helicase): DTC
- POLI (DNA polymerase iota): DTC
- ESR1 (estrogen receptor 1): DTC
- POLK (DNA polymerase kappa): DTC
- MAPK1 (mitogen-activated protein kinase 1): DTC
- S100A4 (S100 calcium binding protein A4): DTC
- APEX1 (apurinic/apyrimidinic endodeoxyribonuclease 1): DTC
- HSP90AA1 (heat shock protein 90 alpha family class A member 1): DTC
- IDH1 (isocitrate dehydrogenase (NADP(+)) 1): DTC
- RORC (RAR related orphan receptor C): DTC
- RECQL (RecQ like helicase): DTC
- KMT2A (lysine methyltransferase 2A): DTC
- USP1 (ubiquitin specific peptidase 1): DTC
- BRCA1 (BRCA1 DNA repair associated): DTC
- VDR (vitamin D receptor): DTC
- MAPT (microtubule associated protein tau): DTC
- YWHAG (tyrosine 3-monooxygenase/tryptophan 5-monooxygenase activation protein gamma): DTC
- TSG101 (tumor susceptibility 101): DTC
- POLH (DNA polymerase eta): DTC
- HSP90AB1 (heat shock protein 90 alpha family class B member 1): DTC
- RXRA (retinoid X receptor alpha): DTC
- ATAD5 (ATPase family AAA domain containing 5): DTC
- TOP2A (DNA topoisomerase II alpha): inhibitor; ChEMBL
